GO term: 3-beta-hydroxysteroid 3-dehydrogenase (NADP+) activity
Species: Xenopus laevis
Database: Gene Ontology annotations
Description: Catalysis of the reaction: a 3-betahydroxyl sterol + NADP+ = a 3-oxosterol sterol + NADPH + H+.
Identifier: GO:0000253
Synonyms: 3-keto sterol reductase activity; 3-keto-steroid reductase activity
Parent terms: is a steroid dehydrogenase activity, acting on the CH-OH group of donors, NAD or NADP as acceptor
Aspect: molecular function
Evidence codes: IEA electronic annotation

Genes annotated directly (2):
- dhrs11.L (dehydrogenase/reductase (SDR family) member 11 L homeolog): enables, IEA
- dhrs11.S (dehydrogenase/reductase (SDR family) member 11 S homeolog): enables, IEA
